# positive regulation of myelination

Organism: Mus musculus
Source: Gene Ontology annotations
Aspect: biological process
Evidence codes: IBA biological aspect of ancestor; IDA direct assay; IEA electronic annotation; IMP mutant phenotype; ISO sequence orthology; ISS sequence or structural similarity

Any process that activates or increases the frequency, rate or extent of the formation of a myelin sheath around nerve axons.

Genes annotated directly (25):
- Ncmap (noncompact myelin associated protein): involved in, ISS; ISO
- Itgax (integrin alpha X): involved in, IDA PMID:28963396
- Rnf10 (ring finger protein 10): involved in, ISS; IBA; ISO
- Cst7 (cystatin F (leukocystatin)): acts upstream of or within, IMP PMID:28251676 | involved in, IBA
- Cdk18 (cyclin dependent kinase 18): involved in, IEA
- Dag1 (dystroglycan 1): involved in, ISO; IEA
- Tenm4 (teneurin transmembrane protein 4): involved in, IMP PMID:22915103
- Zfp488 (zinc finger protein 488): involved in, IDA PMID:22355521
- S100b (S100 protein, beta polypeptide, neural): involved in, ISO; IEA
- Myrf (myelin regulatory factor): involved in, IMP PMID:19596243; IMP PMID:30249802
- Tnfrsf1b (tumor necrosis factor receptor superfamily, member 1b): involved in, IMP (occurs in neuron; part of glial cell-neuron signaling) PMID:27147664; IBA
- Mag (myelin-associated glycoprotein): involved in, IMP PMID:10625334
- Rnf220 (ring finger protein 220): involved in, IMP PMID:38324685
- Tppp (tubulin polymerization promoting protein): involved in, IMP PMID:31522887; ISO; IEA
- Nrg1 (neuregulin 1): acts upstream of or within, IMP (occurs in neuron; occurs in sciatic nerve) PMID:15044753
- Dicer1 (dicer 1, ribonuclease type III): acts upstream of or within, IMP PMID:20805985 | involved in, IMP PMID:20463238; IMP PMID:20805985
- Pard3 (par-3 family cell polarity regulator): involved in, IMP PMID:21949390
- Qki (quaking, KH domain containing RNA binding): involved in, IMP PMID:33942715
- Sgms1os1 (Sgms1 opposite strand transcript 1): acts upstream of or within, IDA PMID:24101522
- Sox10 (SRY (sex determining region Y)-box 10): involved in, ISO; IEA
- Wasf3 (WASP family, member 3): acts upstream of or within, IDA PMID:16723544; IMP PMID:16723544
- Egr2 (early growth response 2): involved in, IMP PMID:7935840
- Nrdc (nardilysin convertase): involved in, IMP PMID:19935654
- Mir23a (microRNA 23a): acts upstream of or within, IDA PMID:24101522
- Igf1 (insulin-like growth factor 1): involved in, IDA PMID:28963396

Genes annotated directly: involved in, ISO (5):
Trf, Slc25a12, Hgf, Smarca4, Ngfr

Identifier: GO:0031643
Synonyms: up regulation of myelination; up-regulation of myelination; upregulation of myelination
Parent terms: is a regulation of myelination; is a positive regulation of nervous system process; is a positive regulation of cellular process
Regulates: positively regulates myelination
